# endoplasmic reticulum N-glycan trimming

Organism: Homo sapiens
Source: Gene Ontology annotations
Aspect: biological process
Evidence codes: IMP mutant phenotype

The trimming, in the ER, of the protein newly attached N-glycan by glucosidases and mannosidases to produce high mannose-type N-glycans.

Genes annotated directly (1):
- MAN1B1 (mannosidase alpha class 1B member 1): involved in, IMP PMID:18003979

Identifier: GO:0140277
Synonyms: ER N-glycan trimming
Parent terms: is a N-glycan processing
